# myopia 27

Organism: Homo sapiens
Source: GenCC gene-disease validity submissions

Genes (1):
- CPSF1 (cleavage and polyadenylation specific factor 1): strong (autosomal dominant, Labcorp Genetics (formerly Invitae)) PMID:30689892

Identifier: MONDO:0032941
